# prostatic adenoma

Organism: Homo sapiens
Source: Harmonizome dataset DISEASES Text-mining Gene-Disease Association Evidence Scores
Set type: disease
Association: gene-disease associations from automated text-mining of biomedical literature
Measurement: association by text-mining

Genes (21):
- KLK3 (kallikrein related peptidase 3)
- HAVCR2 (hepatitis A virus cellular receptor 2)
- ACP3 (acid phosphatase 3)
- ZBTB48 (zinc finger and BTB domain containing 48)
- PCNT (pericentrin)
- GZMM (granzyme M)
- PLOD1 (procollagen-lysine,2-oxoglutarate 5-dioxygenase 1)
- SIRPA (signal regulatory protein alpha)
- TRPC6 (transient receptor potential cation channel subfamily C member 6)
- LPO (lactoperoxidase)
- GDF15 (growth differentiation factor 15)
- GNRH1 (gonadotropin releasing hormone 1)
- LAP3 (leucine aminopeptidase 3)
- PER2 (period circadian regulator 2)
- CDK1 (cyclin dependent kinase 1)
- PRRC2A (proline rich coiled-coil 2A)
- MMP8 (matrix metallopeptidase 8)
- F9 (coagulation factor IX)
- C5AR1 (complement C5a receptor 1)
- CD79A (CD79a molecule)
- NPY (neuropeptide Y)
